Organism: Mus musculus (genes given as human orthologs)
Source: Harmonizome dataset MPO Gene-Phenotype Associations
Set type: phenotype
Association: gene-phenotype associations from phenotyping studies of knockout mice
Measurement: association by various assays depending on phenotype

Genes (44):
- TIE1 (tyrosine kinase with immunoglobulin like and EGF like domains 1)
- TGFB3 (transforming growth factor beta 3)
- MMP14 (matrix metallopeptidase 14)
- NOS3 (nitric oxide synthase 3)
- CRH (corticotropin releasing hormone)
- SFTPC (surfactant protein C)
- NPC1 (NPC intracellular cholesterol transporter 1)
- PKDCC (protein kinase domain containing, cytoplasmic)
- SGPL1 (sphingosine-1-phosphate lyase 1)
- PDGFA (platelet derived growth factor subunit A)
- ABCA3 (ATP binding cassette subfamily A member 3)
- VEGFA (vascular endothelial growth factor A)
- HOXA5 (homeobox A5)
- CAV2 (caveolin 2)
- EGFR (epidermal growth factor receptor)
- CAV1 (caveolin 1)
- NR3C1 (nuclear receptor subfamily 3 group C member 1)
- KL (klotho)
- GAK (cyclin G associated kinase)
- ADRA2B (adrenoceptor alpha 2B)
- SLC27A4 (solute carrier family 27 member 4)
- KRAS (KRas proto-oncogene, GTPase)
- PDPN (podoplanin)
- MAN1A2 (mannosidase alpha class 1A member 2)
- MAPK8IP3 (mitogen-activated protein kinase 8 interacting protein 3)
- ATP7A (ATPase copper transporting alpha)
- CUX1 (cut like homeobox 1)
- HAT1 (histone acetyltransferase 1)
- ABCA12 (ATP binding cassette subfamily A member 12)
- HCK (HCK proto-oncogene, Src family tyrosine kinase)
- ROBO1 (roundabout guidance receptor 1)
- NDST1 (N-deacetylase and N-sulfotransferase 1)
- TMEM38B (transmembrane protein 38B)
- EPAS1 (endothelial PAS domain protein 1)
- TOMM5 (translocase of outer mitochondrial membrane 5)
- TRPS1 (transcriptional repressor GATA binding 1)
- B4GALT1 (beta-1,4-galactosyltransferase 1)
- FBN1 (fibrillin 1)
- SFTPD (surfactant protein D)
- DUSP1 (dual specificity phosphatase 1)
- ERRFI1 (ERBB receptor feedback inhibitor 1)
- CTSK (cathepsin K)
- NPC2 (NPC intracellular cholesterol transporter 2)
- KDM6B (lysine demethylase 6B)

Gene set: abnormal pulmonary interalveolar septum morphology
any structural anomaly of the tissue intervening between two adjacent pulmonary alveoli, which consists of the basement membranes of alveolar-lining epithelium (mostly type I pneumocytes) and capillary endothelium; thicker alveolar septal regions may also contain elastic fibers, collagen, interstitial cells, smooth muscle cells, mast cells, lymphocytes and monocytes (Mammalian Phenotype Ontology, MP_0010900)
Link: http://www.informatics.jax.org/searches/Phat.cgi?id=MP:0010900
